ion transmembrane transport (GO:0034220)
Drosophila melanogaster, FlyEnrichr library GO Biological Process GeneRIF Predicted zscore

Set type: genes predicted for the term from their co-expression with genes already linked to it

Genes (108):
- nec (necrotic)
- pug (pugilist)
- Ace (Acetylcholine esterase)
- Sidpn (similar to Deadpan)
- Dab (Disabled)
- Mob2 (Mob2)
- Acsl (Acyl-CoA synthetase long-chain)
- Shal (Shaker cognate l)
- Loxl2 (Lysyl oxidase-like 2)
- CarT (Carcinine transporter)
- sdt (stardust)
- Apoltp (Apolipoprotein lipid transfer particle)
- Cow (Carrier of Wingless)
- vri (vrille)
- ninaB (neither inactivation nor afterpotential B)
- chp (chaoptin)
- ninaE (neither inactivation nor afterpotential E)
- apolpp (apolipophorin)
- shi (shibire)
- gl (glass)
- PGRP-LA (Peptidoglycan recognition protein LA)
- ACC (Acetyl-CoA carboxylase)
- eas (easily shocked)
- Arr2 (Arrestin 2)
- anchor (anchor)
- Tusp (tusp)
- eys (eyes shut)
- Adh (Alcohol dehydrogenase)
- retinin (retinin)
- Rh6 (Rhodopsin 6)
- SPE (Spatzle-Processing Enzyme)
- trp (transient receptor potential)
- Usp8 (Ubiquitin specific protease 8)
- Rh5 (Rhodopsin 5)
- stmA (stambha A)
- bdl (borderless)
- inaD (inactivation no afterpotential D)
- t (tan)
- List (Lithium-inducible SLC6 transporter)
- Pph13 (PvuII-PstI homology 13)
- tsl (torso-like)
- Ank2 (Ankyrin 2)
- Wdr62 (WD repeat domain 62)
- Syn (Synapsin)
- Synd (Syndapin)
- norpA (no receptor potential A)
- Galphaq (G protein alpha subunit q)
- par-1 (par-1)
- rut (rutabaga)
- Gba1b (Glucocerebrosidase 1b)
- Kap3 (Kinesin associated protein 3)
- app (approximated)
- Mhcl (Myosin heavy chain-like)
- nSyb (neuronal Synaptobrevin)
- Lk6 (Lk6 kinase)
- Aldh (Aldehyde dehydrogenase)
- trpl (transient receptor potential-like)
- Pkn (Protein kinase N)
- unc-104 (uncoordinated-104)
- Ipk1 (Inositol phosphate kinase 1)
- ltl (larval translucida)
- Idgf4 (Imaginal disc growth factor 4)
- lqf (liquid facets)
- Actbeta (Activin-beta)
- dlg1 (discs large 1)
- repo (reversed polarity)
- Syt1 (Synaptotagmin 1)
- Sik2 (Salt-inducible kinase 2)
- nwk (nervous wreck)
- Synj (Synaptojanin)
- modSP (modular serine protease)
- Cadps (Calcium-dependent secretion activator)
- Nrx-1 (Neurexin 1)
- Cds (CDP-diacylglycerol synthase)
- comt (comatose)
- Desat1 (Desaturase 1)
- ths (thisbe)
- Vha100-1 (Vacuolar H[+] ATPase 100kD subunit 1)
- Pdfr (Pigment-dispersing factor receptor)
- Nep4 (Neprilysin 4)
- gzl (godzilla E3 ubiquitin protein ligase)
- stum (stumble)
- Dif (Dorsal-related immunity factor)
- wnd (wallenda)
- crc (cryptocephal)
- ninaC (neither inactivation nor afterpotential C)
- Lpin (Lipin)
- Lgr1 (Leucine-rich repeat-containing G protein-coupled receptor 1)
- Irk2 (Inwardly rectifying potassium channel 2)
- scrib (scribble)
- tim (timeless)
- stops (slow termination of phototransduction)
- Amph (Amphiphysin)
- Dfd (Deformed)
- cry (cryptochrome)
- Pdh (Photoreceptor dehydrogenase)
- Culd (CUB and LDLa domain)
- Ncc69 (sodium chloride cotransporter 69)
- futsch (futsch)
- Lrrk (Leucine-rich repeat kinase)
- dsb (debris buster)
- Fbxl4 (F box and leucine-rich-repeat gene 4)
- rdgB (retinal degeneration B)
- Pi4KIIIalpha (Phosphatidylinositol 4-kinase III alpha)
- Iris (iris)
- bchs (blue cheese)
- wit (wishful thinking)
- per (period)
